Organism: Homo sapiens
Source: Gene Ontology annotations
Aspect: molecular function
Evidence codes: IDA direct assay; IEA electronic annotation; ISS sequence or structural similarity; NAS non-traceable author statement

Genes annotated directly (2):
- IL22RA1: enables, ISS (part of negative regulation of inflammatory response; occurs in epithelial cell of lung; occurs in plasma membrane; has input STAT3); IEA
- IL22RA2: enables, IDA PMID:11390454

Complexes and other annotated entities (1):
- Interleukin-22 receptor-ligand complex: enables, NAS PMID:25706098

GO term: interleukin-22 receptor activity
Combining with interleukin-22 and transmitting the signal from one side of the membrane to the other to initiate a change in cell activity.
Identifier: GO:0042018
Synonyms: IL-22 receptor activity; IL-22R
Parent terms: is a cytokine receptor activity
